PFOCR Pathway Figure Associations 2024
Organism: Homo sapiens
Source: Harmonizome
Sets of genes/proteins extracted from pathway figures in research publications using optical character recognition, updated for 2024

BAX, IGF1, IGFBP3 (PMC2134905__F2; The p53 pathway and IGFBP3 (Pathway Figure Optical Character Recognition, ))
EGFR, ERBB2, RHOA (PMC2656900__F1; Working model for Eph receptor function in tumor promotion and tumor suppression (Pathway Figure Optical Character Recognition, ))
AMACR, BAAT, CYP27A1, CYP7A1 (PMC10041467__F1; Pathological Effects of Circulating Hydrophobic Bile Acids in Alzheimer’s Disease (Pathway Figure Optical Character Recognition, ))
ABCA1, CCL2, MTOR, TSC2 (PMC10379333__F3; Pulmonary Sarcoidosis: Experimental Models and Perspectives of Molecular Diagnostics Using Quantum Dots (Pathway Figure Optical Character Recognition, ))
ALK, FLRT3, NODAL (PMC10955158__F5; FLRT3 and TGF‐B/SMAD4 signalling: Impacts on apoptosis, autophagy and ion channels in supraventricular tachycardia (Pathway Figure Optical Character Recognition, ))
AFP, BAD, RARA, TAB2 (PMC10813560__F8; Heatmaps were generated to visualise the notable pathways identified as significant by DIANA-miRPath (v (Pathway Figure Optical Character Recognition, ))
CDC42, PDK1, RHO, SRC (PMC1952230__F1; Regulation of CXCR4 Signaling (Pathway Figure Optical Character Recognition, ))
BCR, LTBR, RELA, RELB (PMC10892479__F1; NFKB signaling (canonical and non-canonical) pathways (Pathway Figure Optical Character Recognition, ))
MTOR, TFEB, TRPV1, ULK1 (PMC10151263__F8; Grain-sized moxibustion at Zusanli (ST36) promotes hepatic autophagy in rats with hyperlipidemia by regulating the ULK1 and TFEB expression through the AMPK/mTOR signaling pathway (Pathway Figure Optical Character Recognition, ))
CTNNB1, IGF2 (PMC10648679__F1; PSCs have emerged as a promising candidate for stem cells in PDAC (Pathway Figure Optical Character Recognition, ))
BDNF, ORAI2, STIM2, TRPC6 (PMC10607207__F1; Neuroprotective intracellular signaling pathways in the central nervous system involving TRPC6 activation (Pathway Figure Optical Character Recognition, ))
ATM, TAB2, TRAF6 (PMC3229968__F2; Deciphering the role of Nuclear FactorKB in cellular senescence (Pathway Figure Optical Character Recognition, ))
SMAD2, SMAD3, SMAD4 (PMC10967338__F7; TGFB canonical intracellular pathways and single-domain vNAR T1 coupled to TGFB1 (Pathway Figure Optical Character Recognition, ))
APC, CD28, IL2, IL21, IL2RA, IL2RB (PMC2932677__F1; Diversity and Plasticity of Th Cell Types Predicted from Regulatory Network Modelling (Pathway Figure Optical Character Recognition, ))
GSK3B, IGF1, IGF1R, PDK1 (PMC10419059__F2; Insulin and IGF-1 signalling pathway (Pathway Figure Optical Character Recognition, ))
BAD, BID, ELK1, PDK1, PDK2 (PMC1986651__F1; Regulation of cell proliferation and cell death by PKCE (Pathway Figure Optical Character Recognition, ))
CD163, CD80, CD86, STAT1, STAT3, STAT6 (PMC10965438__F6; Nanomaterials modulating TAM polarization for the treatment of HCC via the STAT signaling pathway (Pathway Figure Optical Character Recognition, ))
IRF3, TBK1, TLR9 (PMC10242860__F4; Ferritin in cancer therapy: A pleiotropic tumoraffin nanocage‐based transport (Pathway Figure Optical Character Recognition, ))
FAS, IFNG, TNF (PMC10278599__F2; CAR T cell cytolytic mechanisms and paracrine effects (Pathway Figure Optical Character Recognition, ))
CAT, CBS, MSC (PMC10915960__F1; Preconditioned mesenchymal stem cells with high therapeutic potential in various pathologies (Pathway Figure Optical Character Recognition, ))
ATOH1, DLL1, HES1, MUC2, RBPJ (PMC10253447__F1; Notch signaling pathway inhibition leads to intestinal differentiation (Pathway Figure Optical Character Recognition, ))
ATM, NOX4, SMAD2, SMAD3, SMAD4 (PMC10529747__F3; TGFB as A Master Regulator of Aging-Associated Tissue Fibrosis (Pathway Figure Optical Character Recognition, ))
ALPK1, TIFA, TRAF6 (PMC10375050__F3; Know your neighbors: microbial recognition at the intestinal barrier and its implications for gut homeostasis and inflammatory bowel disease (Pathway Figure Optical Character Recognition, ))
CD4, GRB2, ITK, LAT, LCK (PMC2838378__F2; Simplified schematic of the T cell receptor signaling pathway (Pathway Figure Optical Character Recognition, ))
NAMPT, SIRT1 (PMC2607479__F1; Comparing and Contrasting the Roles of AMPK and SIRT1 in Metabolic Tissues (Pathway Figure Optical Character Recognition, ))
CD63, FYN, GAB2, LYN, PDK1, SYK (PMC2213034__F8; Our model for the mechanism of anti-CD63 inhibition (Pathway Figure Optical Character Recognition, ))
MAP3K14, TAB3, TRAF3 (PMC10236263__F6; Models of the positive regulatory feedback loop of p65/miR-27a-3p/TAB3/NFKB axis (Pathway Figure Optical Character Recognition, ))
ATG5, FGF19, LIPA, MTOR, TFEB (PMC11257078__F3; Bile acid regulation of the autophagy-lysosome axis (Pathway Figure Optical Character Recognition, ))
CUL3, KEAP1, RBX1 (PMC11173950__F3; Oxidative stress: Nrf2 signaling pathway (adapted from Hammad et al (Pathway Figure Optical Character Recognition, ))
AKT1, PDK1, SGK1 (PMC1847401__F4; Genes of the insulin/IGF-2 signaling pathway are required for induced stress resistance and induced life extension (Pathway Figure Optical Character Recognition, ))
